# Ncoa5

Organism: Mus musculus
Source: miEAA, NPInter mature

microRNAs (5):
mmu-miR-1962, mmu-miR-214-3p, mmu-miR-3064-5p, mmu-miR-3085-3p, mmu-miR-485-3p
